Organism: Homo sapiens
Source: Enrichr library Orphanet Augmented 2021
Set type: genes associated with a disease
Resource: http://www.orphadata.org/

Genes (101):
ODCP QTRT2 GDAP2 CDK12 PDS5A NEMP2 RBM27 ATP6V0A2 AFG2A LIN54 AHCTF1 RBM15 BAZ1A TRPM7 SCAF11 RNF169 CTDSPL2 LSM8 SETX NUFIP2 SMCHD1 USP37 ZNF101 MTO1 CRLF3
ALG10 CENPL ZBTB11 CHD1 DCP2 UHMK1 GVQW1 SLC60A2 SDE2 HAUS3 VCPIP1 AP4E1 ZCCHC8 BMS1P4 DR1 SNRNP48 TATDN2P2 ACAP2 TRAPPC10 GEN1 STYX ATP11B RBL1 RAPGEF6 MOB1A
INTS6 GNA13 MCM9 CCDC18 SNIP1 NAP1L4P1 FAM76B TPP2 BTAF1 SUZ12 TMPPE SPTY2D1 SP3 TRA2B CEP135 NPAT AC092881 CEP152 LINS1 FOXN2 RIC1 EDEM1 NUP153 KDM5A WAPL
ZBTB24 STK4 OTULIN ELK4 TOPBP1 PTBP3 VTI1A ZC3HAV1 ATAD5 ATAD2B PPP1R15B NUP50 TGS1 ZNF800 NUP98 EXOC8 DHX8 ZBTB35 PPP4R3A ZNF267 PUS10 UHRF2 MPHOSPH9 MIS18BP1 ZNF207
HELB

Gene set: Infantile-onset periodic fever-panniculitis-dermatosis syndrome ORPHA:500062
